West Nile virus lineage 2 excised_polyprotein 1..791 (gene: flavivirus polyprotein)
Homo sapiens, Enrichr library Virus-Host PPI P-HIPSTer 2020

Set type: human proteins that interact, or are predicted to interact, with a virus or viral protein
Resource: http://phipster.org/

Genes (110):
ACTA1, ACTB, AIP, AIPL1, ANKRD52, ANXA11, ANXA2, ANXA7, APOA4, APP, ARF6, ARHGEF4, ARL2, ASAP1, ATM, B2M, BAG3, BIRC2, BIRC3, BRCA1, CD101, CD244, CD4, CD7, CD8A,
CDK2, CDKN2A, CSNK2A1, CTLA4, CTNNB1, CUL1, CUL3, CWC22, DST, EGFR, EP300, ESR1, EZR, FKBPL, FN1, GIT2, GPA33, GRB2, GRIN3A, GRK2, GSK3B, H2BC21, HAPLN2, HSP90AA1, HSP90AB1,
HSPA4, HSPA8, IGSF8, IGSF9, ILK, ING2, ITGA4, KIR3DS1, LILRB1, LILRB2, MAEL, MPZL3, MSN, NCOR1, NFKB1, NFKBIA, NPHP3, NR0B2, PHACTR1, PIK3R1, PILRB, PLEC, PSMD1, PSMD4, PSME1,
PSME2, PSME3, PTK2, Q6P2N6, RAD23B, RPL13, SFN, SIRPA, SIRPB2, SMAD3, SNX1, SRC, STAT1, STAT3, TAP1, THY1, TLN1, TNFRSF1A, TP53, TRGV3, TRIB3, TRIM28, TTC9B, TTN, UBC,
UBD, VARS1, VCAM1, VPREB3, YWHAB, YWHAE, YWHAG, YWHAH, YWHAQ, YWHAZ
